GO term: perinuclear region of cytoplasm
Species: Canis lupus familiaris
Database: Gene Ontology annotations
Description: Cytoplasm situated near, or occurring around, the nucleus.
Identifier: GO:0048471
Parent terms: is a cellular anatomical structure; part of cytoplasm
Child terms with annotated genes: perinuclear theca (10); perinuclear endoplasmic reticulum (15)
Aspect: cellular component
Evidence codes: IBA biological aspect of ancestor; IDA direct assay; IEA electronic annotation; IMP mutant phenotype; ISS sequence or structural similarity

Genes annotated directly (11):
- ANP32A (acidic nuclear phosphoprotein 32 family member A): is active in, IBA | located in, IEA; ISS
- ARMH3 (armadillo like helical domain containing 3): is active in, IEA
- CAV2 (caveolin 2): is active in, IBA | located in, IEA; ISS PMID:18081315
- DPH2 (diphthamide biosynthesis 2): is active in, IEA
- GAD1 (glutamate decarboxylase 1): is active in, IEA
- ITGB1 (integrin subunit beta 1): colocalizes with, IEA
- LMAN2 (lectin, mannose binding 2): located in, IDA PMID:10444376
- RAB11A (RAB11A, member RAS oncogene family): located in, IMP PMID:16380373
- TP53BP2 (tumor protein p53 binding protein 2): colocalizes with, IEA | is active in, IBA
- TPPP3 (tubulin polymerization promoting protein family member 3): colocalizes with, IEA
- TRAPPC12 (trafficking protein particle complex subunit 12): colocalizes with, IEA

Genes annotated directly: located in, IEA (314):
A0A8I3MZW6, A0A8I3NLV3, AANAT, ABCA1, ABCD1, ABL1, ACHE, ADCY10, ADGRB1, AIF1, AIFM1, AKAP4, AKAP6, ALOX5, AMFR, ANKRD13A, ANKRD13B, ANKRD13C, ANKRD13D, ANXA4, APBA3, APC, APC2, AQP2, ARFGEF1,
ARFGEF2, ARHGAP1, ARHGAP10, ASPSCR1, ATP6V0A2, ATP7A, ATP9B, ATRAID, ATXN10, AVPR2, AXIN1, AZIN2, BAG5, BCL10, BCL3, BICD1, BRI3, BUB1B, BUD23, CABP7, CALCOCO2, CALN1, CALR, CAPN6, CASC3,
CCAR1, CCNF, CDH1, CDK2AP1, CDK5R1, CDK5RAP2, CDKN3, CEP43, CERKL, CHADL, CHI3L1, CHODL, CIB1, CLDN19, CLIC4, CMYA5, CNTRL, COPS3, COPS5, CSF1, CTIF, CUL7, CYLD, DCPS, DCUN1D3,
DEPDC5, DGAT2, DLG1, DMTN, DNAJA1, EGFR, EHD2, EIF3G, EIF4A1, EIF4H, EPG5, ERBB2, EXOC1, EXOC3, EXOC6, EXOC8, EZR, FAF1, FBXL5, FBXW8, FER1L6, FIGNL1, FLRT1, FMN2, FMR1,
FZD5, FZD9, GAK, GALNT1, GALNT2, GALNT3, GALNT6, GDPD1, GDPD3, GGN, GNB2, GOLGA1, GPER1, GSDMA, GSK3B, GTPBP4, HCN4, HDAC6, HECTD3, HIF1AN, HIP1R, HMGB2, HMGCLL1, HMOX1, HTT,
IGF2BP1, INHBA, INHBB, INPP5K, ITGB1BP1, KCNH2, KCNS1, KCNS2, KIF20B, KLHL7, KRT18, LAMP1, LGMN, LMTK2, LRAT, LRPPRC, MALT1, MAP1S, MAP2K2, MAP3K4, MAP6, MAPK8IP3, MAPKAP1, MCM3, MEX3D,
MOBP, MT-III, MTMR9, MTPN, MVP, MX1, MYO1B, MYO6, MYO9B, MYRIP, NDRG1, NEDD4, NEURL1, NF2, NHERF1, NHLRC1, NLRC3, NMRAL1, NOCT, NOS2, NOX4, NPC1, NTRK2, NUPR1, OAS2,
OBSL1, OLFM4, OPN1SW, OPTN, OSBP, P2RX4, PATJ, PCLAF, PDCL3, PDE4A, PDLIM4, PHLPP2, PICK1, PINK1, PKHD1, PKN3, PKP1, PKP4, PLCG2, PLCZ1, PLD1, PLEKHF1, PLSCR1, PPP1R16B, PRDX6,
PRKCD, PRKCE, PRKCG, PRKN, PRKRA, PRR7, PSMF1, PSTPIP1, PTGDS, PTGES, PTK2B, PTOV1, PUM2, RAB11FIP4, RAB24, RAB3A, RAB40B, RAB4B, RAC3, RAD51C, RAP1A, RASIP1, RD3, RELT, REP15,
RHPN2, RNF41, ROS1, RSBN1, S100A14, SCEL, SCN5A, SEC16A, SEC23B, SEPTIN12, SEZ6, SH3GL2, SH3RF1, SHTN1, SIPA1, SIRT2, SLC11A2, SLC2A10, SLC2A12, SLC30A7, SLC39A13, SLC39A9, SLC8A3, SNAP25, SNAP47,
SNCA, SNCG, SORT1, SPAG9, SPAST, SRCAP, STBD1, STC2, STK16, STK26, STK33, STMN2, STOM, STX10, STX16, STX4, STX6, STX8, SYAP1, SYNJ1, SYNRG, TAF10, TAF8, TAMALIN, TARBP2,
THBS3, TLK2, TLR4, TMEM100, TMEM134, TMEM192, TNFSF13B, TNKS2, TPD52L1, TRAF4, TRAIP, TRAPPC2, TRAPPC2L, TRIM37, TRMT112, TSC2, TSNAX, TWF2, TYR, UBQLN4, UBR5, UNC45A, UNC45B, UPF2, USO1,
USP2, USP20, USP33, VAMP5, VCP, VPS33A, VPS4A, VPS53, VPS54, WRNIP1, WWC1, XRCC3, YTHDC2, ZPR1

Genes annotated directly: is active in, IBA (7):
- A0A8I3PZH8
- A0A8I3MWT2
- HSP90AB1 (heat shock protein 90 alpha family class B member 1)
- HSP90B1 (heat shock protein 90 beta family member 1)
- A0A8I3NHK3
- DAZAP1 (DAZ associated protein 1)
- A0A8I3MH27

Genes annotated directly: is active in, IBA | located in, IEA (29):
ALOX12B, EHD3, S100A8, NANOS1, EHD4, RNF207, PDE2A, NDFIP1, HSP90AA1, RASEF, MTMR14, PLEC, S100A16, EHD1, A0A8I3RY45, A0A8I3Q402, A0A8I3NCN0, S100A3, HCRT, SYNJ2, S100A13, COBL, NDFIP2, CHERP, SPMIP6,
NANOS2, CAV1, NANOS3, S100A4

Genes annotated directly: located in, IEA; ISS (7):
CD34 TH CLU PRKACA SLC2A4 CTNNB1 BDNF

Genes annotated directly: located in, ISS; IEA (4):
CLN5, RAD51, RAPGEF2, GNB3

Further genes annotated to more specific terms (22):
- ACTL7A (actin like 7A)
- ACTL9 (actin like 9)
- ACTRT2 (actin related protein T2)
- ADAM10 (ADAM metallopeptidase domain 10)
- BCAP31 (B cell receptor associated protein 31)
- CAPN2 (calpain 2)
- CAPZA3 (capping actin protein of muscle Z-line subunit alpha 3)
- CISD2 (CDGSH iron sulfur domain 2)
- CYLC1 (cylicin 1)
- CYLC2 (cylicin 2)
- FABP9 (fatty acid binding protein 9)
- FNDC8 (fibronectin type III domain containing 8)
- GSTO2 (glutathione S-transferase omega 2)
- H2BL1 (H2B.L histone variant 1)
- MOGAT2 (monoacylglycerol O-acyltransferase 2)
- MOGAT3 (monoacylglycerol O-acyltransferase 3)
- OSBP2 (oxysterol binding protein 2)
- OSBPL1A (oxysterol binding protein like 1A)
- OSBPL2 (oxysterol binding protein like 2)
- OSBPL3 (oxysterol binding protein like 3)
- OSBPL6 (oxysterol binding protein like 6)
- OSBPL7 (oxysterol binding protein like 7)
